GO0006975 dna damage induced protein phosphorylation
Homo sapiens, miEAA, miRWalk GO mature

microRNAs (26):
hsa-let-7b-5p, hsa-miR-100-5p, hsa-miR-101-3p, hsa-miR-101-5p, hsa-miR-125b-5p, hsa-miR-145-5p, hsa-miR-149-5p, hsa-miR-15b-5p, hsa-miR-181a-5p, hsa-miR-18a-5p, hsa-miR-193b-3p, hsa-miR-19b-3p, hsa-miR-203a-3p, hsa-miR-24-3p, hsa-miR-29a-3p, hsa-miR-30a-5p, hsa-miR-3144-3p, hsa-miR-342-3p, hsa-miR-374a-5p, hsa-miR-421, hsa-miR-424-5p, hsa-miR-425-5p, hsa-miR-484, hsa-miR-503-5p, hsa-miR-92a-3p,
hsa-miR-99b-5p
